Gene list: proteasome binding (GO:0070628)
Species: Caenorhabditis elegans
Database: WormEnrichr library GO Molecular Function AutoRIF
Set type: genes linked to the term through PubMed papers that mention both

Genes (70):
atg-13, atg-16.2, atgl-1, bec-1, cdc-48.1, ced-10, ced-3, ced-9, csn-5, cul-1, cul-2, cul-3, cul-4, cul-5, daf-16, daf-2, ddb-1, dkf-1, drh-3, efl-1, egl-1, ego-1, elt-2, fem-1, fem-3,
fsn-1, glh-1, glh-4, gsk-3, gst-4, hif-1, hmgs-1, hsf-1, hsp-90, kgb-1, lgg-1, lig-4, lin-12, lin-18, lin-35, mat-3, mei-1, mel-26, ned-8, par-5, pdr-1, pkc-3, pmk-1, prmt-1, rle-1,
rnf-1, rnt-1, rpn-10, rpt-6, rsa-2, sek-1, sfa-1, skn-1, skp-1, skr-7, tra-1, tra-2, ubc-22, ubql-1, ufd-2, ulp-4, unc-13, vhp-1, wdr-23, wwp-1
